Organism: Mus musculus (genes given as human orthologs)
Source: Harmonizome dataset MPO Gene-Phenotype Associations
Set type: phenotype
Association: gene-phenotype associations from phenotyping studies of knockout mice
Measurement: association by various assays depending on phenotype

Genes (58):
ADGRV1, ALG10, ATP1A2, ATP2B2, BSN, CACNA1D, CDH23, CDKN2D, CHD7, CHRNA10, CHRNA9, CLRN1, CNGA2, CNTN2, DBX1, DSCAM, EGR3, ESPN, FFAR1, FFAR3, FFAR4, GJB6, HPN, KCNMA1, KCNQ4,
L1CAM, MAGED1, MYO1C, MYO7A, OTOF, OTOS, P2RX2, PAX8, PBX3, PDZD7, PIRT, PSAP, PTPRQ, SCARB2, SDHD, SLC12A5, SLC17A8, SLC24A4, SLC26A5, STRC, TAS1R1, TAS1R2, TAS1R3, TECTA, THRB,
TMC1, TMC2, TRIOBP, TRPA1, TRPM3, TRPV1, USH1C, USH1G

Set: abnormal somatic nervous system physiology
any functional anomaly of the part of the peripheral nervous system that is responsible for conveying voluntary motor and external sensory information, including all nerves controlling the skeletal muscular system and external sensory receptors (including balance, smell, sight, taste, touch and hearing sensory inputs) (Mammalian Phenotype Ontology, MP_0005423)
Link: http://www.informatics.jax.org/searches/Phat.cgi?id=MP:0005423
